Organism: Macaca mulatta
Source: Gene Ontology annotations
Aspect: biological process
Evidence codes: IEA electronic annotation

Genes annotated directly (2):
- PIWIL1 (piwi like RNA-mediated gene silencing 1): involved in, IEA
- TDRD9 (tudor domain containing 9): involved in, IEA

GO term: transposable element silencing by piRNA-mediated heterochromatin formation
A transposable element silencing mechanism in which a Piwi-associated RNA (piRNA) triggers heterochromatin assembly. Heterochromatin is a chromatin conformation that is refractory to transcription.
Identifier: GO:0141006
Parent terms: is a piRNA-mediated heterochromatin formation; is a transposable element silencing by heterochromatin formation
